Organism: Caenorhabditis elegans
Source: WormBase anatomy annotations

Genes expressed here (10):
- lido-8 (LIn-8 Domain containing): uncertain, WBPaper00027104
- unc-53 (Adapter protein unc-53;Calponin-homology (CH) domain-containing protein): WBPaper00005353
- F44B9.2 (uncharacterized protein): WBPaper00005281 | enriched, WBPaper00065841
- nud-2 (Protein nud-2): uncertain, WBPaper00005281
- ace-1 (Acetylcholinesterase 1): WBPaper00003620 | enriched, WBPaper00065841
- arrd-15 (Arrestin C-terminal-like domain-containing protein;Arrestin domain-containing protein 15): WBPaper00002318
- gly-18 (GLYcosylation related): WBPaper00005030
- fbxl-4 (F-box domain-containing protein): WBPaper00005281 | enriched, WBPaper00065841
- dhrr-1 (G_PROTEIN_RECEP_F2_4 domain-containing protein): WBPaper00002318
- egl-15 (Myoblast growth factor receptor egl-15;receptor protein-tyrosine kinase): WBPaper00005080 | enriched, WBPaper00065841

Genes expressed here: WBPaper00027104 (7):
M60.6 rev-1 dhs-5 cdh-4 ergi-3 npr-16 rbc-1

Genes expressed here: enriched, WBPaper00065841 (355):
T01E8.1, C46G7.2, mnp-1, nhl-1, hsp-12.6, far-6, C53B7.3, ttr-10, test-1, unc-15, Y53C12B.7, F38E9.1, let-2, C48E7.6, dig-1, pxn-1, pqn-62, C35A5.6, R04A9.1, E04F6.10, unc-60, mup-2, B0379.1, vab-10, anmt-2,
F41B4.1, unc-120, cng-1, K11D12.7, F58A3.4, W06F12.3, tnt-2, T19D2.3, F23C8.11, K11D12.11, set-18, mlck-1, gsto-3, F38A5.22, F37H8.5, Y59C2A.1, W05F2.4, R13H4.2, zig-7, F56D6.17, tag-273, sup-9, Y54G2A.16, C27B7.7, plag-15,
rga-4, B0403.3, F34H10.9, clec-216, him-4, C08E3.13, lron-2, Y69H2.1, ncs-7, anmt-3, egas-3, Y17D7B.4, T13H5.1, pqn-48, pat-9, tmd-2, Y55F3C.9, D2092.4, tag-243, C07E3.9, W04A4.6, ZK1058.9, K01A2.4, rig-6, C38C3.4,
lam-2, R151.1, gei-15, ttn-1, F10G8.8, pcyt-2.2, fbxl-5, R01B10.2, T02G6.10, C07E3.8, spp-10, F46C5.6, twk-24, epi-1, ketn-1, syg-2, ZC581.3, F56D6.16, W01C9.1, F01F1.11, T28A11.17, Y43F8C.18, K09A9.6, R07E4.1, F38E11.6,
unc-95, lect-2, R04B3.2, T24B8.4, fmo-1, cpg-8, mig-6, gon-1, lgc-35, cpna-2, sorb-1, glb-17, lin-12, anc-1, lev-11, dyla-1, tmc-2, perm-2, hlh-8, acs-16, ZK809.8, unc-105, idhg-2, mxt-1, pqn-52,
C29F5.1, C06G3.3, sri-43, T27A10.6, egl-36, mab-3, ZC239.5, Y4C6B.7, T16A9.3, ZC449.5, F36F2.2, Y32F6A.5, spc-2, Y43F8B.11, tni-3, F01F1.3, Y105E8B.11, T04A6.1, ppat-1, hlh-2, oig-2, C53B7.2, ctsa-1.1, mlc-2, D2063.1,
hum-7, Y76B12C.4, F28H1.4, Y45F10B.13, gldi-9, F44A2.5, snf-11, Y82E9BR.20, twk-8, act-1, unc-87, ZC412.3, F40F8.5, F54F12.2, unc-68, acc-2, lbp-2, Y57G11C.40, ttr-6, ZC262.4, sup-10, dml-1, unc-54, K08C7.6, btb-2,
Y45G5AM.6, bath-25, oig-4, dlc-3, F33C8.4, F25E2.2, R105.1, unc-52, dpf-2, ost-1, F19F10.3, nep-2, egl-5, Y34B4A.4, chhy-1, D1046.4, nep-13, sgn-1, F09D12.2, tmem-24, trp-1, nep-18, W03G11.3, fbl-1, ckb-2,
C32E12.4, Y43F8B.10, apx-1, C15C8.6, tsp-11, D2045.9, F35A5.1, D1086.8, myo-3, C05D9.3, K01A2.3, T04B2.3, T03G6.3, cht-3, B0310.1, K06A9.2, C18B2.3, unc-82, B0310.3, W06A7.2, mtcu-2, tni-1, F53A2.9, F35B3.7, Y44A6D.7,
ser-7, ikb-1, Y74C10AR.2, C50F2.4, Y105C5B.8, F36G3.1, pqn-42, pqn-22, C09D4.2, W02A2.4, unc-98, clec-12, zig-12, clik-3, npr-36, F49E2.2, linc-64, Y37F4.1, csq-1, pbo-5, ZC247.2, F41G4.7, T12D8.9, C30G4.4, bgal-1,
smrn-1, mls-1, Y55F3BR.6, unc-22, aak-1, F14F9.5, lbp-3, ncx-2, cex-1, ceh-24, unc-89, unc-96, cpna-1, ncs-3, srsx-40, K07E8.6, pfn-3, emb-9, fhod-1, osg-1, gcy-11, ZC190.5, F35D11.1, F49F1.14, C26C6.4,
sri-19, Y69E1A.5, egl-20, aqp-9, linc-144, T16A9.5, sri-63, linc-24, lgc-34, chts-1, timp-1, nas-39, mlc-3, W06F12.2, lev-9, acdh-6, sto-5, B0563.7, dhc-3, hsp-12.3, F22E12.1, twk-17, sup-18, mfsd-8.2, F20D6.10,
E01G4.5, col-68, ZK1321.4, clec-149, F20A1.8, cpn-3, Y47G6A.36, C25A8.2, lron-15, T25D10.7, F09E5.10, nep-21, nrf-5, clik-1, srb-16, let-268, ptr-24, T03G11.9, mtcl-1, lam-1, zmp-4, T23E7.2, Y73F8A.26, F42G10.1, cup-16,
F58H10.1, Y24F12A.3, tsp-8, zig-10, ttr-50, R02E4.2, T20F10.8, C49C8.2, pat-2, H12D21.9, tag-18, dbl-1, inx-18, sgcb-1, C49A1.10, glo-4, exp-1, F21C10.7, spig-12, Y44A6D.3, mlc-1, pho-14, Y69H2.15, F40A3.6, sgca-1,
plr-1, F26D11.4, stn-2, cal-1, perm-4

Structure: vm1
Vulval muscle 1
Identifier: WBbt:0004849
Parent terms: is a vulval muscle, type 1
